# Dehydroepiandrosterone

Organism: Homo sapiens
Source: Harmonizome dataset MW Enzyme Metabolite Associations
Set type: metabolite
Association: protein-metabolite associations from low-throughput or high-throughput metabolomics studies
Measurement: association by data aggregation

An androstanoid that is androst-5-ene substituted by an beta-hydroxy group at position 3 and an oxo group at position 17. It is a naturally occurring steroid hormone produced by the adrenal glands. (Chemical Entities of Biological Interest Ontology, CHEBI_28689)

Genes (13):
CYP17A1, CYP1A1, CYP1A2, CYP2E1, CYP3A4, CYP3A5, CYP3A7, CYP3A7-CYP3A51P, CYP7A1, HSD3B1, HSD3B2, STS, SULT2B1

Link: https://www.kegg.jp/entry/C01227
